Ketotic hypoglycemia
Homo sapiens, Human Phenotype Ontology gene annotations

Low blood glucose is accompanied by elevated levels of ketone bodies in the body.

Identifier: HP:0012734
Synonyms: Ketotic low blood sugar
Parent terms: is a Hypoglycemia

Genes with this phenotype in their diseases (12):
- MRPL39 (mitochondrial ribosomal protein L39): combined oxidative phosphorylation deficiency 59 (OMIM:620646, 1/3)
- STAR (steroidogenic acute regulatory protein): Familial glucocorticoid deficiency (ORPHA:361, very frequent)
- NNT (nicotinamide nucleotide transhydrogenase): Familial glucocorticoid deficiency (ORPHA:361, very frequent)
- MC2R (melanocortin 2 receptor): Familial glucocorticoid deficiency (ORPHA:361, very frequent)
- SLC16A1 (solute carrier family 16 member 1): ketoacidosis due to monocarboxylate transporter-1 deficiency (OMIM:616095)
- HNF1A (HNF1 homeobox A): Hyperinsulinism due to HNF1A deficiency (ORPHA:324575, occasional)
- TXNRD2 (thioredoxin reductase 2): Familial glucocorticoid deficiency (ORPHA:361, very frequent)
- PHKB (phosphorylase kinase regulatory subunit beta): Glycogen storage disease due to liver and muscle phosphorylase kinase deficiency (ORPHA:79240, occasional)
- GYS2 (glycogen synthase 2): Glycogen storage disease due to hepatic glycogen synthase deficiency (ORPHA:2089, frequent)
- ACADS (acyl-CoA dehydrogenase short chain): Short chain acyl-CoA dehydrogenase deficiency (ORPHA:26792, occasional)
- MRAP (melanocortin 2 receptor accessory protein): Familial glucocorticoid deficiency (ORPHA:361, very frequent)
- ACAD8 (acyl-CoA dehydrogenase family member 8): Isobutyryl-CoA dehydrogenase deficiency (ORPHA:79159, occasional)
